GO term: intrinsic apoptotic signaling pathway in response to nitrosative stress
Species: Rattus norvegicus
Database: Gene Ontology annotations
Description: The series of molecular signals in which an intracellular signal is conveyed to trigger the apoptotic death of a cell. The pathway is induced in response to nitrosative stress; a state often resulting from exposure to high levels of nitric oxide (NO) or the highly reactive oxidant peroxynitrite, which is produced following interaction of NO with superoxide anions.
Identifier: GO:1990442
Synonyms: nitrosative stress-induced intrinsic apoptotic signaling pathway
Parent terms: is a cellular response to nitrosative stress; is a intrinsic apoptotic signaling pathway
Aspect: biological process
Evidence codes: ISO sequence orthology

Genes annotated directly (1):
- Ddit3 (DNA-damage inducible transcript 3): involved in, ISO
